MP_ABNORMAL_SKELETAL_MUSCLE_SIZE
Mus musculus, MSigDB 2026.2.Mm, Mammalian Phenotype Ontology

anomaly in the size of the striated muscle fibers connected at either or both extremities with the bony framework of the body

Exact source: MP:0009458

Members (95):
- Clcc1 (chloride channel CLIC-like 1)
- Mtor (mechanistic target of rapamycin kinase)
- Barx2 (BarH-like homeobox 2)
- Zfp106 (zinc finger protein 106)
- Rrm2b (ribonucleotide reductase M2 B (TP53 inducible))
- Trim55 (tripartite motif-containing 55)
- Hnrnpa1 (heterogeneous nuclear ribonucleoprotein A1)
- H6pd (hexose-6-phosphate dehydrogenase (glucose 1-dehydrogenase))
- Hspg2 (perlecan (heparan sulfate proteoglycan 2))
- Asah1 (N-acylsphingosine amidohydrolase 1)
- Hoxc10 (homeobox C10)
- Nf1 (neurofibromin 1)
- Slc6a8 (solute carrier family 6 (neurotransmitter transporter, creatine), member 8)
- Cacna2d2 (calcium channel, voltage-dependent, alpha 2/delta subunit 2)
- Plaa (phospholipase A2, activating protein)
- Ighmbp2 (immunoglobulin mu DNA binding protein 2)
- Mdga2 (MAM domain containing glycosylphosphatidylinositol anchor 2)
- Ryr1 (ryanodine receptor 1, skeletal muscle)
- Col6a3 (collagen, type VI, alpha 3)
- Bub1b (BUB1B, mitotic checkpoint serine/threonine kinase)
- Tcap (titin-cap)
- Ldb3 (LIM domain binding 3)
- Efemp1 (epidermal growth factor-containing fibulin-like extracellular matrix protein 1)
- Col12a1 (collagen, type XII, alpha 1)
- Scyl1 (SCY1-like 1 (S. cerevisiae))
- Tgfa (transforming growth factor alpha)
- Mymx (myomixer, myoblast fusion factor)
- Tardbp (TAR DNA binding protein)
- Col6a1 (collagen, type VI, alpha 1)
- 2310065F04Rik (RIKEN cDNA 2310065F04 gene)
- Vapb (vesicle-associated membrane protein, associated protein B and C)
- Col13a1 (collagen, type XIII, alpha 1)
- Mtm1 (X-linked myotubular myopathy gene 1)
- Magel2 (MAGE family member L2)
- Tnnt1 (troponin T1, skeletal, slow)
- R3hdml (R3H domain containing-like)
- Ppargc1a (peroxisome proliferative activated receptor, gamma, coactivator 1 alpha)
- Dmd (dystrophin, muscular dystrophy)
- Hoxb2 (homeobox B2)
- Pabpn1 (poly(A) binding protein, nuclear 1)
- Trdn (triadin)
- Wfikkn2 (WAP, follistatin/kazal, immunoglobulin, kunitz and netrin domain containing 2)
- Acta1 (actin alpha 1, skeletal muscle)
- Inhba (inhibin beta-A)
- Ttn (titin)
- Pla2g6 (phospholipase A2, group VI)
- Tmem182 (transmembrane protein 182)
- Clp1 (CLP1, cleavage and polyadenylation factor I subunit)
- Lamc1 (laminin, gamma 1)
- Dnajb4 (DnaJ heat shock protein family (Hsp40) member B4)
- Rps6kb1 (ribosomal protein S6 kinase B1)
- Myh3 (myosin, heavy polypeptide 3, skeletal muscle, embryonic)
- Scn4a (sodium channel, voltage-gated, type IV, alpha)
- Slc6a6 (solute carrier family 6 (neurotransmitter transporter, taurine), member 6)
- Ar (androgen receptor)
- Mir92b (microRNA 92b)
- Tcf15 (transcription factor 15)
- Cfap276 (cilia and flagella associated protein 276)
- Dnm2 (dynamin 2)
- Sgcg (sarcoglycan, gamma (dystrophin-associated glycoprotein))
- Zbed6 (zinc finger, BED type containing 6)
- Stim1 (stromal interaction molecule 1)
- Rb1 (RB transcriptional corepressor 1)
- Tmem263 (transmembrane protein 263)
- Plaat3 (phospholipase A and acyltransferase 3)
- Ttpa (tocopherol (alpha) transfer protein)
- Fst (follistatin)
- Prmt7 (protein arginine N-methyltransferase 7)
- Wfikkn1 (WAP, FS, Ig, KU, and NTR-containing protein 1)
- Mstn (myostatin)
- Notch3 (notch 3)
- Insr (insulin receptor)
- Itga7 (integrin alpha 7)
- Plaat1 (phospholipase A and acyltransferase 1)
- Orai1 (ORAI calcium release-activated calcium modulator 1)
- Agrn (agrin)
- Vegfa (vascular endothelial growth factor A)
- Myh4 (myosin, heavy polypeptide 4, skeletal muscle)
- Als2 (alsin Rho guanine nucleotide exchange factor)
- Lmod3 (leiomodin 3 (fetal))
- Ndnf (neuron-derived neurotrophic factor)
- B4gat1 (beta-1,4-glucuronyltransferase 1)
- Vps54 (VPS54 GARP complex subunit)
- Hat1 (histone aminotransferase 1)
- Pax7 (paired box 7)
- Morc2a (microrchidia 2A)
- Selenon (selenoprotein N)
- Inhbb (inhibin beta-B)
- Chrne (cholinergic receptor, nicotinic, epsilon polypeptide)
- Synm (synemin, intermediate filament protein)
- Nos1 (nitric oxide synthase 1, neuronal)
- Wasf1 (WASP family, member 1)
- Des (desmin)
- Ndrg1 (N-myc downstream regulated gene 1)
- Slc18a3 (solute carrier family 18 (vesicular monoamine), member 3)
